# abnormal mesangial cell morphology

Organism: Mus musculus
Source: Mouse Genome Informatics, Mammalian Phenotype annotations of single-gene genotypes

any structural anomaly of the modified smooth muscle cells that are interposed between endothelial cells and the basement membrane in the central or stalk region of the capillary tuft of the renal glomerulus, which regulate blood flow by their contractile activity, and secrete extracellular matrix, prostaglandins, and cytokines; mesangial cells also have phagocytic activity, removing proteins and other molecules trapped in the glomerular basement membrane or filtration barrier

Genes whose perturbation gives this phenotype (5):
- Vegfa (vascular endothelial growth factor A): Vegfa<tm1Pec>/Vegfa<tm1Pec> PMID:12039984
- Lama5 (laminin, alpha 5): Lama5<tm1Jhm>/Lama5<tm1Jhm> PMID:10625553
- Wt1 (WT1 transcription factor): Wt1<tm2Hst>/Wt1<+> PMID:10077614; Wt1<tm1Mlh>/Wt1<+> PMID:18040647; Wt1<tm1.1Lahe>/Wt1<+> PMID:19797313
- Pdgfrb (platelet derived growth factor receptor, beta polypeptide): Pdgfrb<tm1Sor>/Pdgfrb<tm5Sor> PMID:11239463; Pdgfrb<tm4Sor>/Pdgfrb<tm4Sor> PMID:11124809
- Foxc2 (forkhead box C2): Foxc2<tm1Miu>/Foxc2<tm1Miu> PMID:16498405

Further genes annotated to more specific terms (33):
Arhgdia Bsg Cd151 Cd2ap Cebpb Cfh Cfi Clu Col4a3 Col4a5 Fas Gadd45a Gdnf Gpr4 Hprt1 Kirrel1 Lcat Lyn Mark2 Mta2 Nfe2l2 Nos3 Notch2 Nphs1 Pdgfb
Pja2 Pkhd1 Pkn1 Syk Tnfrsf13b Traf3ip2 urehr1 Was

Identifier: MP:0005327
Synonyms: abnormal deep cell; abnormal intercapillary cell; abnormal intraglomerular mesangial cell
Parent terms: is a abnormal cell morphology; is a abnormal glomerular mesangium morphology
Child terms with annotated genes: increased mesangial cell number (28); decreased mesangial cell number (5); mesangial cell interposition (4)
